Disease: Marinesco-Sjogren syndrome
Species: Rattus norvegicus
Database: Alliance of Genome Resources disease annotations
Description: A syndrome characterized by congenital cataracts, cerebellar ataxia, progressive muscle weakness due to myopathy, and delayed psychomotor development.
Identifier: DOID:0080195
Synonyms: Garland-Moorhouse syndrome; hereditary oligophrenic cerebello-lental degeneration; Marinesco-Garland syndrome; Marinesco Sjogren Garland syndrome; Marinesco-Sjogren-like syndrome (MSLS); Marinesco Sjogren syndrome hypergonadotrophic hypogonadism
Parent terms: is a autosomal recessive cerebellar ataxia; is a muscular disease; is a intellectual disability; is a syndrome; is a cataract
Evidence codes: IEA electronic annotation

Associated genes (1):
- Sil1 (SIL1 nucleotide exchange factor): implicated via orthology, IEA based on SIL1 (Sce), sil1 (Dre)
